Disease: nuclear type mitochondrial complex I deficiency 14
Species: Xenopus tropicalis
Database: Alliance of Genome Resources disease annotations
Description: A nuclear type mitochondrial complex I deficiency that has material basis in homozygous or compound heterozygous mutation in the NDUFA11 gene on chromosome 19p13.3.
Identifier: DOID:0112094
Synonyms: MC1DN14; NDUFA11-RELATED CONDITION
Parent terms: is a autosomal recessive disease; is a nuclear type mitochondrial complex I deficiency
Evidence codes: IEA electronic annotation

Associated genes (1):
- ndufa11 (NADH:ubiquinone oxidoreductase subunit A11): implicated via orthology, IEA based on NDUFA11 (Hsa)
